Organism: Gallus gallus
Source: miRDB v6.0
Method: targets predicted by MirTarget, scored from 50 to 100; a score above 80 is most likely real

Predicted targets, score 80 to 90 (91):
- A2ML3 (alpha-2-macroglobulin like 3)
- ACP2 (acid phosphatase 2, lysosomal)
- AFF3 (AF4/FMR2 family member 3)
- AMER1 (APC membrane recruitment protein 1)
- ANGPTL4 (angiopoietin like 4)
- ASH2L (ASH2 like histone lysine methyltransferase complex subunit)
- ATP9A (ATPase phospholipid transporting 9A (putative))
- BCO1 (beta-carotene oxygenase 1)
- BPGM (bisphosphoglycerate mutase)
- BTC (betacellulin)
- BTF3 (basic transcription factor 3)
- CCDC28A (coiled-coil domain containing 28A)
- CENPF (centromere protein F)
- CEP128 (centrosomal protein 128)
- CLDN1 (claudin 1)
- CREB3L1 (cAMP responsive element binding protein 3 like 1)
- CREB3L4 (cAMP responsive element binding protein 3 like 4)
- CRTC1 (CREB regulated transcription coactivator 1)
- CYB5D2 (cytochrome b5 domain containing 2)
- DCLK1 (doublecortin like kinase 1)
- DESI2 (desumoylating isopeptidase 2)
- DHX58 (DExH-box helicase 58)
- DOT1L (DOT1 like histone lysine methyltransferase)
- DUSP28 (dual specificity phosphatase 28)
- E4F1 (E4F transcription factor 1)
- EXOC4 (exocyst complex component 4)
- FAF2 (Fas associated factor family member 2)
- FAM198B (family with sequence similarity 198 member B)
- FBLN5 (fibulin 5)
- FBN3 (fibrillin 3)
- GABRA4 (gamma-aminobutyric acid type A receptor alpha4 subunit)
- GALNT15 (polypeptide N-acetylgalactosaminyltransferase 15)
- GGCT (gamma-glutamylcyclotransferase)
- GNB1L (G protein subunit beta 1 like)
- GPSM1 (G protein signaling modulator 1)
- HOMER1 (homer scaffolding protein 1)
- HS1BP3 (HCLS1 binding protein 3)
- HS3ST5 (heparan sulfate-glucosamine 3-sulfotransferase 5)
- IL1RAP (interleukin 1 receptor accessory protein)
- ITGB2 (integrin subunit beta 2)
- KDR (kinase insert domain receptor)
- KIAA1191 (KIAA1191)
- KLHL42 (kelch like family member 42)
- Lnx2b (ligand of Numb protein X 2-like)
- LOC428335 (hyperpolarization activated cyclic nucleotide-gated potassium channel 2)
- LPGAT1 (lysophosphatidylglycerol acyltransferase 1)
- LRRC1 (leucine rich repeat containing 1)
- MAP1LC3B (microtubule associated protein 1 light chain 3 beta)
- MARK3 (microtubule affinity regulating kinase 3)
- MTMR3 (myotubularin related protein 3)
- MTMR9 (myotubularin related protein 9)
- MTUS2 (microtubule associated tumor suppressor candidate 2)
- NIT2 (nitrilase family member 2)
- NMRAL1 (NmrA like redox sensor 1)
- NPR2 (natriuretic peptide receptor 2)
- NR4A3 (nuclear receptor subfamily 4 group A member 3)
- NXPH1 (neurexophilin 1)
- OIP5 (Opa interacting protein 5)
- OR5AS1 (olfactory receptor, family 5, subfamily AS, member 1)
- ORAOV1 (oral cancer overexpressed 1)
- PCMTD1 (protein-L-isoaspartate (D-aspartate) O-methyltransferase domain containing 1)
- PDE7A (phosphodiesterase 7A)
- PLAGL2 (PLAG1 like zinc finger 2)
- PLEKHA8 (pleckstrin homology domain containing A8)
- PPP2R5C (protein phosphatase 2 regulatory subunit B'gamma)
- PPP4R2 (protein phosphatase 4 regulatory subunit 2)
- PPTC7 (PTC7 protein phosphatase homolog)
- PRLHR2 (prolactin releasing peptide receptor-like)
- PXK (PX domain containing serine/threonine kinase like)
- RAD21 (RAD21 cohesin complex component)
- RHBDF2 (rhomboid 5 homolog 2)
- SCFD2 (sec1 family domain containing 2)
- SERINC5 (serine incorporator 5)
- SLC16A6 (solute carrier family 16 member 6)
- SLC25A20 (solute carrier family 25 member 20)
- SLC2A9 (solute carrier family 2 member 9)
- SPON1 (spondin 1)
- STRADB (STE20-related kinase adaptor beta)
- STRN3 (striatin 3)
- TAF13 (TATA-box binding protein associated factor 13)
- TMEM136C (TLC domain containing 5C)
- TMEM144 (transmembrane protein 144)
- TMEM154 (transmembrane protein 154)
- TSHZ2 (teashirt zinc finger homeobox 2)
- TSKU (tsukushi, small leucine rich proteoglycan)
- USP46 (ubiquitin specific peptidase 46)
- XKR4 (XK related 4)
- ZBTB26 (zinc finger and BTB domain containing 26)
- ZBTB47 (zinc finger and BTB domain containing 47)
- ZMAT4 (zinc finger matrin-type 4)
- ZNF280D (zinc finger protein 280D)

Predicted targets, score 90 to 100 (42):
ABR, BTG1, CALHM2, CCDC88A, CDK6, CENPE, CIB2, CLGN, CLIP2, CNOT6L, DOCK5, DSTYK, EDARADD, ELK4, FAM174B, FBXO8, GMPPA, HMGB2, HOMER2, IL5RA, INPP5B, KIF21B, LMOD3, LOC100857632, LOC419404,
MCF2L, NDRG1, OLFML2A, PDGFD, PHYHD1, PLD1, PLEKHB1, PLEKHO1, PPP2R2A, PPP2R2C, RAB11FIP1, RFLNA, SLC35B4, SMCR8, SMG5, SMOC1, SOUL

Transcript models since retired from RefSeq, score 80 or more (59):
XM_015294839, XM_415304, XM_015287955, XM_015289820, XM_015287956, XM_004937316, XM_015277850, XM_015277845, XM_015277854, XM_015290912, XM_015290914, XM_003641852, XM_015283616, XM_015294842, XM_015289119, XM_004934455, XM_015289123, XM_015288343, XM_015291712, XM_015277074, XM_015277842, XM_015277848, XM_015277853, XM_015295958, XM_015289136,
XM_015293332, XM_015283741, XM_423284, XM_015276949, XM_015277849, XM_015296519, XM_424885, XM_015276619, XM_015277847, XM_015284583, XM_015298319, XM_015286221, XM_004942276, XM_015283613, XM_015296458, XM_415687, XM_015289122, XM_015277846, XM_015280974, XM_015279572, XM_015275434, XM_015283742, XM_015297072, XM_015297713, XM_015297322,
XM_015294840, XM_015294841, XM_015282595, XM_415450, XM_004938249, XM_015290913, XM_015294716, XM_015273097, XM_015277844

microRNA: gga-miR-1751-5p
